Organism: Homo sapiens
Source: Harmonizome dataset Achilles Cell Line Gene Essentiality Profiles
Set type: cell line
Association: gene-cell line associations by sensitivity of cell line to gene knockdown
Measurement: relative cell proliferation

Increased fitness (162):
LDHB, SELE, POU2F2, SFXN1, ZP2, PPP1CB, RAB7A, ZIM2, NPC1, UIMC1, HNRNPA3, DLG2, MS4A14, TFDP3, P2RY13, ELOB, TGFBR2, RHPN2, TP53, TMLHE, MAST2, MCM2, HIPK1, PTAFR, MORC1,
ERBIN, SH3TC1, RNF213, STK17B, FUS, ZNF248, LGSN, TCEA3, ZFP37, ACVR2B, NOTCH2, MAP3K8, RPL5, VPS11, MON1B, NMNAT1, USP5, CBR3, ABCC11, GLT8D1, THAP12, ATP5PD, HOXA13, FCRL5, CYB5A,
METTL4, COPB2, CDKN1A, UROD, STAT6, H2AZ1, ACAD9, CD300C, FOXM1, ZNF117, IDH1, PARP10, APBB3, NDUFS7, HRAS, MRM2, MMP28, C1QBP, VTI1A, SLC35F2, H2AC6, TXN, SCAF11, RAP1GDS1, MMP8,
GPR132, ZNF200, SLC35H1, WDR90, KLF6, KCNT2, POLR2E, RBM15, ZSCAN5A, LMNB1, FOXB1, TAS2R50, PPT2, USP54, LYVE1, WWP2, AGFG1, NUB1, ERP29, SEC23B, TMOD1, CAMK1, NHLH2, SOX9, PDHA2,
CLPB, ZKSCAN1, CDCA8, CNOT4, MYC, HAAO, SLC12A6, ZNF77, SYT15, MPPE1, DNAH5, POLD1, DHX38, ADPRHL1, GNA14, DNAJB12, APOA2, TRPV6, NUP93, MYBBP1A, HES4, TSN, ARHGAP15, ATP5PO, GJC1,
P2RY10, CYP2B6, CHID1, CFD, CYLD, SLC9A8, SRCAP, OPA3, MED16, ZC3H13, MYBL2, ADGRD1, IL1RAPL2, F11R, NUCB1, PRSS30P, TP53BP1, HLA-DRB5, JUP, EHBP1, SYT13, NFE2L2, HUNK, NRBP1, ACSM1,
AKT1, RANBP2, PDE7A, PRDM1, IDS, RAB11FIP4, CLCA3P, PDCL3, ZNF362, WNT7B, QTRT2, IL18

Decreased fitness (147):
RNF183, ING2, GRB10, ECHS1, MASTL, ZRANB1, IL13, NCBP3, OR2H1, GNAT1, GUCY2C, STS, CD81, PPP1R12B, ZNF793, CPAP, GAB1, LRP1B, AKT3, SRY, STK32A, IDH3G, PPFIA2, ZNF680, SP2,
SULF1, CAPN7, TAOK1, LOC286297, OR12D3, CHRNA1, TRPM4, GTF2IRD1, GABRB2, EMD, CDKL1, SNX1, RAB3A, COX7A1, PIM1, TNFSF13B, MLEC, ZBTB40, RAPGEF4, ZFYVE16, NLGN4X, PRKAR1A, IL10RB, KDM2A, CLNK,
IRGC, PLK3, ZNF91, NLGN1, IRX6, PPTC7, TUSC2, ZNF358, SIRT3, NRDC, RARA, USP10, TRUB2, SOS2, SCUBE3, NODAL, VPS13B, SLCO1B1, H3-4, SNTB1, ALDH9A1, SLC39A10, OR2T12, MRRF, BCL2L13,
ADAMTS9, HTRA4, MCTS1, PEX3, MAPKAPK2, ZNF174, PTPRU, TRIM6, DRD3, ZNF333, BATF, IRF9, CD34, ETFDH, CHST12, ROCK1, CEBPZ, ARL9, RIT1, OR1E1, ACHE, ENPP2, IDH2, SOX14, HTR4,
GIPR, PPP1R1A, CBLIF, SEC24B, DCX, ATP6V1B1, ERVW-1, NCAN, ZNF329, SMS, BMP2K, MRGPRF, NID1, POP7, SLCO2A1, CRYBB1, CCL26, RASL10A, FOXL1, BRIP1, ZNF554, RAB20, NR1H3, CABP5, RPS12,
PGK2, IGBP1P1, PTER, CUTC, GPR19, EPAS1, PREPL, CPT1B, SLC4A5, UGT1A4, DNAI7, H2BC18, GPX5, B3GNT5, ASRGL1, SBK1, NDUFAB1, PXK, ZNF197, E2F3, TTC23, PDGFRA

Gene set: DKMG
